Uterus-endothelial Cell
Homo sapiens, Enrichr library Tabula Sapiens

Set type: marker genes of a cell type
Resource: https://tabula-sapiens-portal.ds.czbiohub.org/

Genes (100):
- ACTG1 (actin gamma 1)
- B2M (beta-2-microglobulin)
- CSF3 (colony stimulating factor 3)
- CXCL2 (C-X-C motif chemokine ligand 2)
- CXCL8 (C-X-C motif chemokine ligand 8)
- DDIT4 (DNA damage inducible transcript 4)
- EEF1A1 (eukaryotic translation elongation factor 1 alpha 1)
- EIF1 (eukaryotic translation initiation factor 1)
- FAU (FAU ubiquitin like and ribosomal protein S30 fusion)
- FTH1 (ferritin heavy chain 1)
- FTL (ferritin light chain)
- GAPDH (glyceraldehyde-3-phosphate dehydrogenase)
- HLA-A (major histocompatibility complex, class I, A)
- HLA-E (major histocompatibility complex, class I, E)
- HSP90AB1 (heat shock protein 90 alpha family class B member 1)
- HSPA1A (heat shock protein family A (Hsp70) member 1A)
- HSPA5 (heat shock protein family A (Hsp70) member 5)
- ICAM1 (intercellular adhesion molecule 1)
- IER3 (immediate early response 3)
- IGFBP7 (insulin like growth factor binding protein 7)
- JUN (Jun proto-oncogene, AP-1 transcription factor subunit)
- LDHA (lactate dehydrogenase A)
- MT-ATP6 (mitochondrially encoded ATP synthase 6)
- MT-CO1 (mitochondrially encoded cytochrome c oxidase I)
- MT-CO2 (mitochondrially encoded cytochrome c oxidase II)
- MT-CO3 (mitochondrially encoded cytochrome c oxidase III)
- MT-CYB (mitochondrially encoded cytochrome b)
- MT-ND2 (mitochondrially encoded NADH dehydrogenase 2)
- MT-ND3 (mitochondrially encoded NADH dehydrogenase 3)
- MT-ND4 (mitochondrially encoded NADH dehydrogenase 4)
- MT2A (metallothionein 2A)
- NACA (nascent polypeptide associated complex subunit alpha)
- NDRG1 (N-myc downstream regulated 1)
- NFKBIA (NFKB inhibitor alpha)
- PTMA (prothymosin alpha)
- RHOB (ras homolog family member B)
- RPL11 (ribosomal protein L11)
- RPL12 (ribosomal protein L12)
- RPL13A (ribosomal protein L13a)
- RPL14 (ribosomal protein L14)
- RPL15 (ribosomal protein L15)
- RPL18 (ribosomal protein L18)
- RPL18A (ribosomal protein L18a)
- RPL19 (ribosomal protein L19)
- RPL21 (ribosomal protein L21)
- RPL26 (ribosomal protein L26)
- RPL28 (ribosomal protein L28)
- RPL29 (ribosomal protein L29)
- RPL3 (ribosomal protein L3)
- RPL30 (ribosomal protein L30)
- RPL32 (ribosomal protein L32)
- RPL34 (ribosomal protein L34)
- RPL35 (ribosomal protein L35)
- RPL35A (ribosomal protein L35a)
- RPL36 (ribosomal protein L36)
- RPL37 (ribosomal protein L37)
- RPL37A (ribosomal protein L37a)
- RPL39 (ribosomal protein L39)
- RPL41 (ribosomal protein L41)
- RPL7A (ribosomal protein L7a)
- RPL8 (ribosomal protein L8)
- RPL9 (ribosomal protein L9)
- RPLP1 (ribosomal protein lateral stalk subunit P1)
- RPLP2 (ribosomal protein lateral stalk subunit P2)
- RPS11 (ribosomal protein S11)
- RPS13 (ribosomal protein S13)
- RPS14 (ribosomal protein S14)
- RPS15 (ribosomal protein S15)
- RPS15A (ribosomal protein S15a)
- RPS16 (ribosomal protein S16)
- RPS18 (ribosomal protein S18)
- RPS19 (ribosomal protein S19)
- RPS2 (ribosomal protein S2)
- RPS21 (ribosomal protein S21)
- RPS23 (ribosomal protein S23)
- RPS24 (ribosomal protein S24)
- RPS27 (ribosomal protein S27)
- RPS27A (ribosomal protein S27a)
- RPS28 (ribosomal protein S28)
- RPS29 (ribosomal protein S29)
- RPS3 (ribosomal protein S3)
- RPS3A (ribosomal protein S3A)
- RPS4X (ribosomal protein S4 X-linked)
- RPS6 (ribosomal protein S6)
- RPS7 (ribosomal protein S7)
- RPS8 (ribosomal protein S8)
- RPS9 (ribosomal protein S9)
- S100A10 (S100 calcium binding protein A10)
- S100A6 (S100 calcium binding protein A6)
- SELE (selectin E)
- SERPINE1 (serpin family E member 1)
- SOD2 (superoxide dismutase 2)
- SPARCL1 (SPARC like 1)
- STC1 (stanniocalcin 1)
- TM4SF1 (transmembrane 4 L six family member 1)
- TMSB10 (thymosin beta 10)
- TMSB4X (thymosin beta 4 X-linked)
- TPT1 (tumor protein, translationally-controlled 1)
- TSC22D1 (TSC22 domain family member 1)
- VIM (vimentin)
